Gene set: PMC3950692-gkt1294.pdf-2-Intergenic FOSL1 FOSL1
Species: Homo sapiens
Database: Enrichr library Rummagene transcription factors
Study: PMC3950692
Set type: gene sets mined from supplementary tables of open-access papers
Resource: https://rummagene.com/

Genes (24):
- ATF1 (activating transcription factor 1)
- CHD1 (chromodomain helicase DNA binding protein 1)
- CREB1 (cAMP responsive element binding protein 1)
- CTCF (CCCTC-binding factor)
- ELK1 (ETS transcription factor ELK1)
- GATA1 (GATA binding protein 1)
- GTF2F1 (general transcription factor IIF subunit 1)
- HDAC1 (histone deacetylase 1)
- HDAC2 (histone deacetylase 2)
- HDAC6 (histone deacetylase 6)
- KAT2B (lysine acetyltransferase 2B)
- MAZ (MYC associated zinc finger protein)
- MXI1 (MAX interactor 1, dimerization protein)
- RBBP5 (RB binding protein 5, histone lysine methyltransferase complex subunit)
- RCOR1 (REST corepressor 1)
- SAP30 (Sin3A associated protein 30)
- SETDB1 (SET domain bifurcated histone lysine methyltransferase 1)
- SIRT6 (sirtuin 6)
- SMARCA4 (SWI/SNF related BAF chromatin remodeling complex subunit ATPase 4)
- SP1 (Sp1 transcription factor)
- SP2 (Sp2 transcription factor)
- TAF7 (TATA-box binding protein associated factor 7)
- TBP (TATA-box binding protein)
- USF1 (upstream transcription factor 1)
